GO term: lipoxygenase pathway
Species: Bos taurus
Database: Gene Ontology annotations
Description: The chemical reactions and pathways by which an unsaturated fatty acid (such as arachidonic acid or linolenic acid) is converted to other compounds, and in which the first step is hydroperoxide formation catalyzed by lipoxygenase.
Identifier: GO:0019372
Parent terms: is a fatty acid metabolic process; is a icosanoid metabolic process
Aspect: biological process
Evidence codes: IBA biological aspect of ancestor; IDA direct assay; IEA electronic annotation; ISS sequence or structural similarity

Genes annotated directly (5):
- ALOX12E (arachidonate lipoxygenase, epidermal): involved in, IEA
- ALOX15 (arachidonate 15-lipoxygenase): involved in, IDA PMID:1539676; IBA; IEA
- ALOX5 (arachidonate 5-lipoxygenase): involved in, IBA
- GPX1 (glutathione peroxidase 1): involved in, ISS; IEA
- GPX4 (glutathione peroxidase 4): involved in, ISS; IBA; IEA

Genes annotated directly: involved in, IBA; IEA (4):
- ALOX12 (arachidonate 12-lipoxygenase, 12S type)
- ALOX12B (arachidonate 12-lipoxygenase, 12R type)
- ALOX15B (arachidonate 15-lipoxygenase type B)
- ALOXE3 (arachidonate lipoxygenase 3)
